# pericentriolar material (GO:0000242)

Organism: Rattus norvegicus
Source: miEAA, GO Annotations indirect mature

microRNAs (2):
- rno-miR-21-5p
- rno-miR-124-3p
